Gene list: ChIP_MYC_19079543
Species: Homo sapiens
Database: Harmonizome dataset ESCAPE Omics Signatures of Genes and Proteins for Stem Cells
Study: PMID:19079543
Set type: PubMedID
Association: gene-PubMedID associations by PubMedID of publication reporting gene signature
Measurement: association by data aggregation

Genes (1381):
AARS1, ABCB8, ABCC4, ABCE1, ABHD17B, ACAP1, ACAT2, ACBD4, ACIN1, ACLY, ACTB, ACTG1, ACTN1, ACTR3, ACVR1C, ADAM12, ADAM23, ADAM9, ADAMTS10, ADCY5, ADIPOR2, ADM2, ADORA1, ADPGK, ADRB2,
AEN, AFG3L2, AGAP3, AGPAT5, AGRP, AGTRAP, AHI1, AIFM3, AIMP2, AIRIM, AKAP1, AKAP10, AKAP12, AKAP8, AKT1S1, ALAD, ALKBH6, ALOX12, ALPL, ALYREF, AMFR, ANAPC1, ANAPC11, ANAPC13, ANGEL2,
ANGPTL4, ANKRD17, ANKRD6, ANP32B, ANP32E, APBB2, APEX1, APOBEC2, APPL1, ARAF, ARGLU1, ARHGAP11A, ARHGAP22, ARHGAP23, ARHGAP25, ARHGDIA, ARHGEF3, ARL4C, ARL5B, ARMC12, ARMC2, ARPC5L, ARSA, ARSK, ARX,
ASB17, ASXL2, ATAD3A, ATF1, ATF2, ATF7, ATG10, ATL3, ATP13A1, ATP5F1A, ATP5F1B, ATP5F1C, ATP5F1E, ATP5IF1, ATP5MC1, ATP5MC2, ATP5MC3, ATP5MG, ATP6AP1, ATP6V0A4, ATP6V0D1, ATP6V1E1, ATXN3, AURKA, B3GAT2,
B3GNT2, B3GNT7, B4GALNT3, B4GALNT4, BAG4, BANF1, BANP, BARD1, BAX, BBS9, BCAS2, BCL2, BCL7B, BCO1, BEST2, BFSP1, BIRC2, BIRC5, BLK, BMERB1, BOD1, BOP1, BPNT1, BRCA2, BRD2,
BRIX1, BRSK1, BRWD1, BTF3L4, BTG2, BYSL, C11orf24, C11orf65, C12orf57, C21orf91, C2CD5, C5orf52, C7orf25, C8orf82, CA14, CA5B, CABLES1, CACNB4, CACYBP, CAD, CALM2, CALU, CAMK2B, CANT1, CANX,
CAPN12, CAPN5, CAPRIN1, CARS1, CASP8AP2, CAVIN3, CBX7, CCDC102A, CCDC124, CCDC25, CCDC77, CCDC9, CCNB1, CCND1, CCNE1, CCNF, CCNG1, CCNT2, CCR4, CCR6, CCT4, CCT5, CCT6A, CCT7, CCT8,
CD68, CDC123, CDC26, CDC6, CDCA7, CDCA8, CDK12, CDK2AP1, CDK4, CDK6, CDK7, CDKL3, CDV3, CDYL, CEP295, CEP57, CEP85, CERS4, CERS6, CFAP69, CGRRF1, CHAMP1, CHCHD5, CHERP, CHID1,
CHKA, CHN2, CHORDC1, CHRDL2, CHRNB1, CHTF8, CIC, CIPC, CKS1B, CKS2, CLCN7, CLP1, CLPP, CLPTM1L, CLTC, CMSS1, CMTR1, CNBP, CNOT10, CNOT4, CNOT8, CNOT9, CNPY2, COP1, COPG1,
COPS7A, COQ7, COQ8A, COX6C, COX7A2L, CPNE5, CPSF2, CRADD, CREB3L2, CREBRF, CRKL, CSDC2, CSNK1A1, CSTF3, CSTPP1, CTCF, CTDP1, CTSZ, CXXC5, CYTH1, DAAM2, DARS1, DAXX, DBT, DCAF8,
DCST1, DCTPP1, DCUN1D4, DDHD1, DDX17, DDX19A, DDX20, DDX21, DDX39A, DDX39B, DDX42, DDX5, DDX59, DEAF1, DEDD2, DEK, DGCR8, DGKE, DHCR24, DHODH, DHPS, DHRS1, DHRS13, DHRS7B, DHX15,
DHX36, DICER1, DIDO1, DIS3, DKC1, DLC1, DNAAF9, DNAH8, DNAJA1, DNAJA2, DNAJB6, DNAJB9, DNAJC15, DNLZ, DNMT1, DNMT3L, DNTTIP1, DPH1, DPH2, DPH5, DPP6, DPY30, DRC3, DROSHA, DST,
DUSP12, DYNC1LI1, DYNC2I2, DZANK1, EARS2, EBNA1BP2, ECE2, EED, EEF1A1, EEF1B2, EEF1E1, EEF1G, EEF2, EFNB3, EHD1, EHMT2, EIF1AX, EIF2AK1, EIF2AK3, EIF2B1, EIF3D, EIF3E, EIF3H, EIF4A1, EIF4A3,
EIF4B, EIF4EBP1, EIF4EBP2, EIF5, EIF5A, ELMO2, ELOF1, ELP1, EMC4, EMG1, ENC1, ENDOU, ENO1, EPHA2, EPHB4, EPN1, EPOP, ERAL1, ERC1, ERCC3, ESCO2, ESRP2, ETF1, ETS2, ETV5,
EWSR1, EXOSC8, FAAP20, FAM110B, FAM120C, FAM149B1, FAM185A, FAM216B, FAM32A, FAM91A1, FARSA, FASTKD2, FASTKD4, FASTKD5, FAU, FBL, FBXL13, FBXL3, FBXO15, FBXO31, FBXW2, FCF1, FDPS, FEM1B, FEM1C,
FERRY3, FGD1, FGD2, FGFBP3, FGFR1, FGFR2, FHIP1B, FHIP2A, FICD, FIGNL1, FITM1, FKBP11, FKBP2, FKBP8, FNBP4, FOXN2, FOXRED1, FPGS, FSAF1, FTSJ3, FUT4, FXR1, FXYD4, FXYD6, FYRD1,
G3BP1, G3BP2, GADD45GIP1, GALNT18, GAR1, GARRE1, GART, GAS2, GDF3, GEMIN4, GEMIN5, GET3, GID8, GIPC1, GIT1, GJA1, GLYCTK, GMEB2, GMFB, GNA14, GNAI3, GNAS, GNB5, GNL3, GNL3L,
GOLGA4, GOLGA7, GOLM2, GOT1, GPN1, GPX1, GRPEL1, GRTP1, GRWD1, GSTCD, GSTO1, GSTT2, GTF2A1, GTF2E1, GTF2IRD2, GTF3A, GTF3C6, GTPBP10, GTPBP2, GTSE1, GTSF1L, GUF1, H2AC25, H2AJ, H3-3A,
H4C14, H4C8, HADH, HADHA, HAGH, HAS2, HAUS4, HAUS8, HDGF, HEATR1, HELB, HELLS, HELZ, HES1, HEXIM1, HIKESHI, HIRIP3, HK2, HMGA1, HMGB2, HMGB4, HMGXB4, HMMR, HNRNPA1, HNRNPA2B1,
HNRNPAB, HNRNPC, HNRNPDL, HNRNPF, HNRNPK, HNRNPL, HNRNPUL1, HOOK2, HPS3, HSP90AA1, HSPA4, HSPA8, HSPA9, HSPBAP1, HSPBP1, HSPD1, HUNK, HYAL1, HYOU1, HYPK, IARS1, ICAM1, ICAM4, IDUA, IER2,
IFRD1, IGF2BP1, IGFBP2, IGHMBP2, IL17RD, IL22RA1, IL6ST, INA, INCENP, ING1, INO80, IPO13, IRAK1BP1, ISCU, ISG20L2, ISY1-RAB43, ITFG2, ITGAL, IVNS1ABP, JADE1, JAK1, JMJD8, JPH2, JPT2, KANSL2,
KAT14, KAT8, KBTBD2, KCMF1, KCNB1, KCNIP2, KCNK5, KCNN1, KCTD13, KCTD9, KDM1A, KDM5B, KDM6B, KHDC4, KIF18B, KIF20A, KIF2C, KLF5, KLF7, KLF9, KLHDC10, KLHDC4, KLK1, KMT5A, KNDC1,
KPNA1, KPNA2, KRCC1, KRT16, KRT26, KRTAP26-1, KYAT1, LAPTM4A, LDB1, LDHA, LDLR, LEFTY2, LGALS2, LGALS3BP, LIFR, LIG4, LMNA, LMNB2, LOC102288414, LOC728392, LPCAT1, LPIN1, LRRC2, LRRC72, LRRIQ4,
LSM12, LSM6, LTAP1, LTBP4, LUC7L, LUC7L3, LY6H, LYNX1, LYRM7, MACO1, MACROH2A2, MAGT1, MAP10, MAP1S, MAPK1, MAPK1IP1L, MAPK6, MAPKAPK3, MAT2A, MATR3, MAX, MAZ, MBD3, MBTPS1, MBTPS2,
MCF2L, MCM7, MCM9, MCMBP, MDM2, MDM4, MEA1, MED17, METAP1D, METTL1, METTL14, METTL16, METTL17, MFRP, MGME1, MGMT, MGRN1, MIER2, MIF, MINDY1, MIP, MIX23, MLH1, MLLT10, MLLT6,
MLPH, MMAA, MORC1, MORF4L1, MORF4L2, MPDU1, MPHOSPH10, MRAS, MRE11, MRPL45, MRPL47, MRPL48, MRPL50, MRPL52, MRPL57, MRPS18B, MRPS27, MRPS35, MRPS5, MSH6, MSTO1, MTDH, MTERF2, MTF2, MTHFD1L,
MTIF2, MTRES1, MXD3, MYBBP1A, MYBL2, MYCN, MYD88, MYEF2, MYO1G, MZB1, MZT1, N4BP2, N4BP3, NAA25, NACA, NACC1, NACC2, NAPG, NARS1, NASP, NAT10, NCAPH2, NDC80, NDEL1, NDRG3,
NDST2, NDUFA10, NDUFA5, NDUFA7, NDUFB10, NDUFS2, NEDD4, NEIL1, NEK2, NEK8, NEU2, NFAT5, NFATC4, NFE2L2, NFU1, NFX1, NFXL1, NHLH2, NHP2, NIBAN1, NIFK, NKAPD1, NLRP3, NMB, NME1,
NME2, NME4, NMRAL1, NMT1, NOB1, NOC3L, NOL11, NOLC1, NOP10, NOP16, NOP2, NOP53, NOP56, NOP58, NOPCHAP1, NOXA1, NOXO1, NPC2, NPM1, NRF1, NRGN, NSF, NSFL1C, NSG1, NTN1,
NTNG1, NUBP2, NUCLEOLIN, NUDT21, NUDT3, NUF2, NUP54, NUP85, NUP88, NUTF2, NXT1, OCM, ODC1, OGFOD3, OGT, OOEP, OPA1, OR10A5, OR51I1, OR52E4, ORC5, OSBP2, OSBPL1A, OSER1, OSGEP,
OSTC, OTUD6B, OXT, P4HB, PAFAH1B1, PAICS, PAM16, PAN2, PARP1, PARP2, PATZ1, PCBP1, PCCB, PCDH10, PCDHGA12, PCID2, PCNA, PCNT, PCYOX1L, PCYT2, PDCD1LG2, PDCD7, PDE4A, PDZD4, PELP1,
PEMT, PER1, PGAP6, PHACTR4, PHC1, PHF12, PHF5A, PIF1, PIGL, PIGV, PIGW, PIK3R2, PIM1, PIM3, PIP5K1C, PIP5KL1, PKM, PLA2G6, PLCD3, PLCXD1, PLEKHG3, PLG, PLLP, PLP2, PLPBP,
PLPP2, PLSCR1, PLTP, PLVAP, PLXNA2, PODXL2, POFUT2, POGLUT1, POGLUT3, POLA1, POLA2, POLD2, POLG2, POLR1A, POLR1B, POLR1C, POLR1E, POLR2D, POLR2M, POLR3K, POMK, POSTN, POU5F1, PPCDC, PPIA,
PPIH, PPIL2, PPM1A, PPP1R10, PPP2R3C, PPP6R3, PRAG1, PRAMEF12, PRDM4, PRDX6, PRG1, PRKAG1, PRKAR1B, PRKDC, PRMT1, PRMT2IP, PRMT3, PRMT7, PRPF3, PRPF4, PRPS1, PRRG2, PRSS12, PRSS23, PRSS54,
PRSS8, PSAT1, PSMB6, PSMD14, PSMD7, PSME3, PSMG2, PTBP1, PTCD3, PTDSS1, PTGES3, PTMA, PTP4A1, PTPN1, PTPRF, PTPRU, PTRH2, PUM3, PURB, PUS3, PXT1, PXYLP1, QRICH2, QTRT2, RAB11FIP4,
RAB30, RAB4B, RAB8A, RABGGTB, RACK1, RAD1, RAD51C, RAD52, RAD9A, RAD9B, RALBP1, RALGAPA2, RAN, RANBP1, RANBP17, RANBP3, RANBP3L, RANGRF, RARG, RASA2, RASSF3, RB1, RBM3, RBMX, RBMXL2,
RBPMS, RBSN, RCC1, RCC2, RDM1, RELT, REPS2, REST, RETREG3, RFX7, RGMA, RGS3, RHBDD3, RHOA, RHOF, RHPN1, RINL, RIOX1, RIPK1, RLN3, RMP64, RNASEH1, RND3, RNF114, RNF138,
RNF215, RNMT, RNPEP, RNPS1, RPA2, RPF2, RPL10, RPL11, RPL12, RPL13A, RPL14, RPL15, RPL17, RPL18, RPL18A, RPL19, RPL21, RPL22, RPL23, RPL23A, RPL24, RPL26, RPL27, RPL27A, RPL28,
RPL29, RPL3, RPL30, RPL31, RPL32, RPL35, RPL35A, RPL36, RPL36A, RPL36AL, RPL37, RPL37A, RPL38, RPL39, RPL4, RPL41, RPL5, RPL6, RPL7, RPL7A, RPL7L1, RPL8, RPL9, RPLP1, RPLP2,
RPP25L, RPP40, RPS10, RPS11, RPS12, RPS13, RPS14, RPS15, RPS15A, RPS16, RPS17, RPS18, RPS19, RPS2, RPS21, RPS23, RPS24, RPS25, RPS26, RPS27, RPS27A, RPS27L, RPS28, RPS29, RPS3,
RPS3A, RPS4X, RPS5, RPS6, RPS6KA2, RPS7, RPS8, RPS9, RPSA, RPUSD4, RRM1, RRM2B, RRP12, RRP15, RRP1B, RSL1D1, RTCA, RTF2, RTN3, RTN4IP1, RUBCNL, RUNDC3A, RUSC2, RYBP, SACK1D,
SALL3, SARNP, SASS6, SAV1, SBDS, SCAF4, SDHD, SEC14L1, SEC24A, SEC24C, SECISBP2, SELENOH, SEMA4F, SERBP1, SERPINA6, SERTAD2, SET, SETD5, SF3A2, SF3B3, SFMBT2, SGK2, SGMS1, SGPL1, SGPP1,
SH2B3, SH2D7, SH3RF2, SHC4, SHMT1, SIAH1, SIGMAR1, SINHCAF, SIRT5, SKA3, SKIC8, SLAMF6, SLBP, SLC12A8, SLC16A3, SLC16A4, SLC19A2, SLC20A2, SLC25A11, SLC25A26, SLC25A36, SLC25A39, SLC25A42, SLC25A51, SLC26A8,
SLC28A3, SLC29A1, SLC2A3, SLC30A5, SLC30A6, SLC32A1, SLC35A4, SLC35D1, SLC38A2, SLC39A13, SLC39A7, SLC3A2, SLC45A1, SLC5A11, SLC6A6, SLC7A1, SLC7A6OS, SLC9A8, SLITRK3, SLN, SLX1B, SMARCA5, SMARCAD1, SMARCC1, SMC1B,
SMIM15, SMNDC1, SMPDL3B, SMURF1, SMYD5, SNRNP27, SNRNP35, SNRPA, SNRPG, SNU13, SNW1, SNX11, SNX24, SNX5, SOCS5, SOD1, SOS1, SOX2, SPIDR, SPINDOC, SPINT1, SPTBN1, SPTSSA, SREK1, SRFBP1,
SRGAP3, SRM, SRPRB, SRRM1, SRRM2, SRRT, SRSF10, SRSF2, SRSF3, SRSF6, SSBP1, SSBP4, ST13, ST6GALNAC2, ST8SIA1, STAG3, STARD13, STAT3, STIP1, STMN2, STRA13, STT3A, STT3B, STX6, STYK1,
SUGT1, SUMO2, SUN1, SUPV3L1, SURF1, SUZ12, SYCN, SYNCRIP, SYS1, SYT6, TAF12, TAF1C, TAF1D, TARS1, TARS2, TASP1, TBC1D10B, TBCC, TBCD, TBK1, TBL1X, TBL3, TBX19, TCF3, TCP1,
TDP1, TEF, TEFM, TENT5B, TERF2, TESPA1, TEX36, TFAP4, TFDP1, TGIF1, TGIF2, THRAP3, THUMPD3, THY1, TIAL1, TIMM17A, TIMM21, TIMM50, TIMM8A, TIMP2, TIPIN, TK1, TLCD1, TM6SF1, TM7SF3,
TMA16, TMED1, TMED10, TMED2, TMEM11, TMEM115, TMEM132A, TMEM186, TMEM209, TMEM234, TMEM268, TMEM43, TMEM54, TMEM60, TMEM69, TMEM79, TMEM80, TMEM86A, TMEM97, TMX2, TNFRSF8, TNFSF11, TNPO2, TOMM20, TOMM6,
TONSL, TP53, TP53INP1, TP73, TPI1, TPT1, TPTE2, TRAF3IP2, TRAF7, TRAPPC13, TRIB1, TRIB3, TRIM28, TRIM37, TRIM59, TRIM71, TRIR, TRMO, TRMT1, TRMT10A, TRMT61A, TRMT9B, TRNAU1AP, TRNT1, TSACC,
TSC22D3, TSEN2, TSKU, TSLIG1, TSLIG3C, TSN, TSPAN4, TSPAN7, TSR1, TSR2, TTC28, TTC4, TTC5, TTC9C, TUBA1C, TUBA3C, TUBB, TUT1, TXLNA, TXNIP, TXNL1, TXNL4A, TXNRD1, TYK2, TYMS,
UBA1, UBA2, UBA52, UBAP2, UBC, UBE2M, UBE2V2, UBE3A, UBL3, UBQLN2, UBXN1, UBXN8, UCHL5, UCKL1, UCP2, UGGT1, UMPS, UPF1, UQCR11, URI1, USP10, USP14, USP46, UTP11, UVRAG,
VAC14, VCP, VCPKMT, VDAC1, VMA12, VMA22, VPS26C, VPS33B, WDR12, WDR24, WDR3, WDR38, WDR4, WDR75, WDR77, WDR83, WEE1, WFS1, WIF1, WIPF2, WIPI2, WNK2, XBP1, XPO4, XPO6,
YARS1, YBX1, YDJC, YIF1B, YKT6, YPEL5, ZBED4, ZBTB21, ZBTB37, ZBTB38, ZBTB5, ZBTB6, ZBTB7B, ZBTB8A, ZC3H8, ZC3HC1, ZCCHC10, ZCCHC14, ZCCHC7, ZCCHC8, ZDHHC3, ZFAND2A, ZFAND6, ZFAT, ZFP28,
ZFP36, ZFP36L1, ZFP36L2, ZFPL1, ZFYVE1, ZIC5, ZKSCAN5, ZMAT3, ZMYM1, ZMYND8, ZNF143, ZNF146, ZNF175, ZNF207, ZNF286A, ZNF367, ZNF444, ZNF449, ZNF48, ZNF496, ZNF566, ZNF593, ZNF623, ZNF639, ZNF655,
ZNF704, ZNF706, ZNF76, ZSCAN10, ZSCAN20, ZWILCH
